Organism: Saccharomyces cerevisiae S288C
Source: Alliance of Genome Resources disease annotations
Evidence codes: IEA electronic annotation

Associated genes (1):
- BPL1 (biotin--): implicated via orthology, IEA based on HLCS (Hsa)

Disease: holocarboxylase synthetase deficiency
A multiple carboxylase deficiency that involves a deficiency in holocarboxylase synthetase.
Identifier: DOID:859
Synonyms: biotin-(propionyl-CoA-carboxylase) ligase deficiency; Early Onset Biotin Responsive Multiple Carboxylase Deficiency; Early Onset Combined Carboxylase Deficiency; HLCS Deficiencies; HLCS Deficiency; Holocarboxylase Synthetase Deficiencies
Parent terms: is a multiple carboxylase deficiency
